Gene set: 18544678-Table2
Species: Homo sapiens
Database: Harmonizome dataset GeneSigDB Published Gene Signatures
Study: PMID:18544678
Link: http://genesigdb.org/genesigdb/signaturedetail.jsp?signatureId=18544678-Table2
Set type: PubMedID
Association: gene-PubMedID associations by PubMedID of publication reporting gene signature
Measurement: association by data aggregation

Genes (32):
ACTN1, B4GALT1, BCL2, BCL6, BMP6, CAT, CCL3, CCN2, CCND2, COL3A1, DRP2, FN1, GCSAM, HLA-DPA1, HLA-DQA1, HLA-DRA, HTR2B, LMO2, MAP1B, MYC, NPM3, NR4A3, OVGP1, PDCD4, PDE4B,
PIEZO1, PLAU, PRKCG, SLC25A13, SOD2, TLE1, ZNF212
